bundle of His cell-Purkinje myocyte adhesion involved in cell communication
Gallus gallus, Gene Ontology annotations

The attachment of a bundle of His cell to a Purkinje myocyte via adhesion molecules that results in the cells being juxtaposed so that they can communicate.

Identifier: GO:0086073
Parent terms: is a heterotypic cell-cell adhesion; is a cardiac muscle cell-cardiac muscle cell adhesion; part of bundle of His cell to Purkinje myocyte communication
Aspect: biological process
Evidence codes: IEA electronic annotation

Genes annotated directly: involved in, IEA (5):
- DSP (desmoplakin)
- CTNNA3 (catenin alpha 3)
- JUP (junction plakoglobin)
- PKP2 (plakophilin 2)
- DSG2 (desmoglein 2)
